microRNA set: GO0051496 positive regulation of stress fiber assembly
Species: Mus musculus
Database: miEAA, miRWalk GO mature

microRNAs (22):
mmu-let-7b-5p mmu-mir-100 mmu-miR-122-5p mmu-miR-124-3p mmu-miR-133a-3p mmu-miR-133a-5p mmu-miR-136-5p mmu-miR-140-5p mmu-miR-149-5p mmu-miR-155-5p mmu-miR-15a-5p mmu-miR-23b-3p mmu-miR-24-3p mmu-miR-27b-3p mmu-miR-297a-5p mmu-miR-324-3p mmu-miR-34b-5p mmu-miR-362-5p mmu-miR-425-5p mmu-miR-541-5p mmu-miR-7b-5p mmu-miR-9-5p
